# adherens junction

Organism: Danio rerio
Source: Gene Ontology annotations
Aspect: cellular component
Evidence codes: IBA biological aspect of ancestor; IDA direct assay; IEA electronic annotation; ISS sequence or structural similarity

A cell-cell junction composed of the epithelial cadherin-catenin complex. The epithelial cadherins, or E-cadherins, of each interacting cell extend through the plasma membrane into the extracellular space and bind to each other. The E-cadherins bind to catenins on the cytoplasmic side of the membrane, where the E-cadherin-catenin complex binds to cytoskeletal components and regulatory and signaling molecules.

Genes annotated directly (9):
- cdh1 (cadherin 1, type 1, E-cadherin (epithelial)): is active in, IBA | located in, IDA PMID:10456847; IDA PMID:19101534; IEA
- cdh2 (cadherin 2, type 1, N-cadherin (neuronal)): is active in, IBA | located in, ISS; IEA
- ctnna1 (catenin alpha 1): is active in, IBA | located in, IDA PMID:10456847; IEA
- ctnna2 (catenin alpha 2): is active in, IBA | located in, ISS; IEA
- ctnnb1 (catenin beta 1): is active in, IBA | located in, IDA PMID:10456847; IDA PMID:15494018; IDA PMID:15983403; IDA PMID:19101534; 1 more
- jupa (junction plakoglobin a): is active in, IBA | located in, IDA PMID:10456847; IDA PMID:15494018; IDA PMID:18682726; IDA PMID:27760340; 1 more
- pals1a (protein associated with LIN7 1, MAGUK p55 family member a): is active in, IBA | located in, ISS
- scrib (scribble planar cell polarity protein): is active in, IBA | located in, ISS; IEA
- xirp1 (xin actin binding repeat containing 1): located in, IDA PMID:18682726; IEA

Genes annotated directly: located in, IEA (33):
- epb41l5 (erythrocyte membrane protein band 4.1 like 5)
- tmem204 (transmembrane protein 204)
- mpp7a (MAGUK p55 scaffold protein 7a)
- kifc3 (kinesin family member C3)
- ahi1 (Abelson helper integration site 1)
- nectin3a (nectin cell adhesion molecule 3a)
- ssx2ipa (synovial sarcoma, X breakpoint 2 interacting protein a)
- zmp:0000000625 (zmp:0000000625)
- klhl24a (kelch like family member 24a)
- tnk2b (tyrosine kinase, non-receptor, 2b)
- si:ch73-22o12.1 (si:ch73-22o12.1)
- si:ch211-141e20.2 (si:ch211-141e20.2)
- ccdc85cb (coiled-coil domain containing 85C, b)
- cdh11 (cadherin 11, type 2, OB-cadherin (osteoblast))
- cdh31 (cadherin 31)
- tspan33b (tetraspanin 33b)
- tnk2a (tyrosine kinase, non-receptor, 2a)
- tspan33a (tetraspanin 33a)
- afdna (afadin, adherens junction formation factor a)
- vezt (vezatin, adherens junctions transmembrane protein)
- ccdc85ca (coiled-coil domain containing 85C, a)
- arvcfb (ARVCF delta catenin family member b)
- ccdc85al (coiled-coil domain containing 85A, like)
- tbcd (tubulin folding cofactor D)
- cxadr (CXADR cell adhesion molecule)
- ccdc85b (coiled-coil domain containing 85B)
- si:dkey-30c15.12 (si:dkey-30c15.12)
- tmem47 (transmembrane protein 47)
- plekha7a (pleckstrin homology domain containing A7a)
- pvrl2l (PVR cell adhesion molecule related 2 like)
- si:ch211-257p13.3 (si:ch211-257p13.3)
- nectin1a (nectin cell adhesion molecule 1a)
- ccdc85a (coiled-coil domain containing 85A)

Genes annotated directly: is active in, IBA (44):
ppp1r13ba, nectin4b, si:ch211-149e23.4, cdhr5a, cdhr5-rs, jupb, celsr1b, shroom1, cdh24a, dchs1a, pkp2, fat2, pdlim7, lrrc7, pkp1b, msnb, fat1b, celsr1a, add1, cdh28, pdlim3b, tp53bp2b, msna, ppp1r13bb, si:ch211-214p13.3,
shroom4, afdnb, cdhr5b, ajuba, shroom2a, pard3bb, erbin, cdh24b, celsr3, mpp4a, cdh26.1, fat3a, ajap1, pard3ba, fat1a, pdlim2, si:ch211-222f23.6, fat3b, pkp3b

Genes annotated directly: is active in, IBA | located in, IEA (17):
- arvcfa (ARVCF delta catenin family member a)
- cdh12a (cadherin 12a)
- cdh12b (cadherin 12b)
- cdh15 (cadherin 15, type 1, M-cadherin (myotubule))
- cdh5 (cadherin 5)
- cdh7a (cadherin 7a)
- cdh8 (cadherin 8)
- ctnnd1 (catenin delta 1)
- frmd4a (FERM domain containing 4A)
- frmd4ba (FERM domain containing 4Ba)
- frmd4bb (FERM domain containing 4Bb)
- frmd5a (FERM domain containing 5a)
- frmd5b (FERM domain containing 5b)
- nectin1b (nectin cell adhesion molecule 1b)
- nectin3b (nectin cell adhesion molecule 3b)
- pgm5 (phosphoglucomutase 5)
- wtip (WT1 interacting protein)

Further genes annotated to more specific terms (3):
- prkci (protein kinase C, iota)
- lin7b (lin-7 cell polarity scaffold B)
- lin7a (lin-7 cell polarity scaffold A)

Identifier: GO:0005912
Synonyms: cell-cell adherens junction
Parent terms: is a cell-cell junction
Child terms with annotated genes: zonula adherens (3); MPP7-DLG1-LIN7 complex (2)
